# structural constituent of chromatin

Organism: Danio rerio
Source: Gene Ontology annotations
Aspect: molecular function
Evidence codes: IBA biological aspect of ancestor; IEA electronic annotation

The action of a molecule that contributes to the structural integrity of chromatin.

Genes annotated directly: enables, IEA; IBA (12):
- unm_sa38659 (un-named sa38659)
- h2az2a (H2A.Z variant histone 2a)
- zgc:114046 (zgc:114046)
- hist2h2l (histone 2, H2, like)
- si:dkey-261m9.19 (si:dkey-261m9.19)
- hist1h2a10 (histone cluster 1 H2A family member 10)
- h2ax (H2A.X variant histone)
- hist2h3c (histone cluster 2, H3c)
- si:dkey-23a13.22 (si:dkey-23a13.22)
- si:dkey-261m9.6 (si:dkey-261m9.6)
- si:ch1073-153i20.5 (si:ch1073-153i20.5)
- hist2h3ca1 (histone 2, H3ca1)

Genes annotated directly: enables, IEA (26):
macroh2a1 hist1h2a5 si:ch73-368j24.11 si:ch73-368j24.12 si:ch211-113a14.18 h1l1 si:ch73-368j24.5 si:ch73-368j24.13 si:ch211-113a14.25 hist1h2a4 si:ch211-113a14.7 si:dkey-261m9.11 si:ch1073-159d7.5 sos1 abtb3a si:dkey-23a13.17 h3-3a si:ch211-113a14.17 zgc:110216 si:ch211-113a14.15 si:dkey-108k21.24 si:ch211-113a14.24 zgc:173552 si:dkey-108k21.11 histh1l3
si:ch211-103n10.5

Identifier: GO:0030527
Parent terms: is a structural molecule activity
